Gene list: response to salt stress (GO:0009651)
Species: Saccharomyces cerevisiae
Database: YeastEnrichr library GO Biological Process 2018
Set type: genes annotated to a Gene Ontology biological process

Genes (26):
- ALD6 (aldehyde dehydrogenase (NADP(+)) ALD6)
- BZZ1 (Bzz1p)
- CAB3 (phosphopantothenoylcysteine decarboxylase complex subunit CAB3)
- CIN5 (Cin5p)
- CTT1 (catalase T)
- ENA1 (Na(+)/Li(+)-exporting P-type ATPase ENA1)
- FRT1 (Frt1p)
- FRT2 (Frt2p)
- HAL1 (Hal1p)
- HAL9 (Hal9p)
- ISC1 (inositol phosphosphingolipid phospholipase)
- MCK1 (serine/threonine/tyrosine protein kinase MCK1)
- MET22 (3'(2'),5'-bisphosphate nucleotidase)
- MRK1 (putative serine/threonine protein kinase MRK1)
- MYO5 (myosin 5)
- NST1 (Nst1p)
- NUP42 (FG-nucleoporin NUP42)
- PSR1 (phosphatase)
- PSR2 (putative phosphatase)
- RIM11 (serine/threonine protein kinase RIM11)
- SIS2 (phosphopantothenoylcysteine decarboxylase complex subunit SIS2)
- STD1 (Std1p)
- TCO89 (Tco89p)
- TTI2 (Tti2p)
- WHI2 (Whi2p)
- YGK3 (serine/threonine protein kinase YGK3)
